# odontogenesis of dentin-containing tooth

Organism: Sus scrofa
Source: Gene Ontology annotations
Aspect: biological process
Evidence codes: IBA biological aspect of ancestor; IEA electronic annotation

The process whose specific outcome is the progression of a dentin-containing tooth over time, from its formation to the mature structure. A dentin-containing tooth is a hard, bony organ borne on the jaw or other bone of a vertebrate, and is composed mainly of dentin, a dense calcified substance, covered by a layer of enamel.

Genes annotated directly (3):
- AMTN (amelotin): involved in, IEA; IBA
- EDA (ectodysplasin A): involved in, IBA; IEA
- ODAM (odontogenic, ameloblast associated): involved in, IBA; IEA

Genes annotated directly: involved in, IEA (4):
- AMBN (ameloblastin)
- WNT6 (Wnt family member 6)
- FOXC1 (forkhead box C1)
- MSX1 (msh homeobox 1)

Further genes annotated to more specific terms (13):
- AMELX (amelogenin X-linked)
- SLC24A4 (solute carrier family 24 member 4)
- RELT (RELT TNF receptor)
- CFTR (CF transmembrane conductance regulator)
- KLK5 (kallikrein related peptidase 5)
- KLK4 (kallikrein related peptidase 4)
- ITGB6 (integrin subunit beta 6)
- ASCL5 (achaete-scute family bHLH transcription factor 5)
- MMP20 (matrix metallopeptidase 20)
- ENAM (enamelin)
- FAM20A (FAM20A golgi associated secretory pathway pseudokinase)
- FAM20C (FAM20C golgi associated secretory pathway kinase)
- SERPINE1 (serpin family E member 1)

Identifier: GO:0042475
Synonyms: odontogenesis of dentine-containing teeth; odontogenesis of dentine-containing tooth
Parent terms: is a odontogenesis
Child terms with annotated genes: amelogenesis (12); dentinogenesis (1)
